# tll (tailless)

Organism: Drosophila melanogaster
Source: TFLink, small- and large-scale evidence

Targets (9):
- CG42388-RF
- ems (empty spiracles)
- hb (hunchback)
- hry (hairy)
- kni (knirps)
- Kr (Kruppel)
- Nost (Nostrin)
- toy (twin of eyeless)
- Ubx (Ultrabithorax)
